# diadenosine hexaphosphate catabolic process

Organism: Drosophila melanogaster
Source: Gene Ontology annotations
Aspect: biological process
Evidence codes: IBA biological aspect of ancestor

The chemical reactions and pathways resulting in the breakdown of diadenosine hexaphosphate.

Genes annotated directly (1):
- Aps (Aps pyrophosphatase): involved in, IBA

Identifier: GO:1901909
Synonyms: diadenosine hexaphosphate catabolism; diadenosyl hexaphosphate breakdown; diadenosyl hexaphosphate catabolic process; diadenosyl hexaphosphate catabolism; diadenosyl hexaphosphate degradation
Parent terms: is a diadenosine polyphosphate catabolic process
